acetyl-CoA C-acetyltransferase activity
Xenopus tropicalis, Gene Ontology annotations

Catalysis of the reaction: 2 acetyl-CoA = CoA + acetoacetyl-CoA.

Identifier: GO:0003985
Parent terms: is a acetyl-CoA C-acyltransferase activity; is a C-acetyltransferase activity
Aspect: molecular function
Evidence codes: IBA biological aspect of ancestor; IEA electronic annotation

Genes annotated directly (5):
- acaa1 (acetyl-CoA acyltransferase 1): enables, IEA
- acaa2 (acetyl-CoA acyltransferase 2): enables, IBA
- acat1 (acetyl-CoA acetyltransferase 1): enables, IEA
- acat2 (acetyl-CoA acetyltransferase 2): enables, IEA; IBA
- hadhb (hydroxyacyl-CoA dehydrogenase trifunctional multienzyme complex subunit beta): enables, IBA
